18231642-TableW1
Homo sapiens, Harmonizome dataset GeneSigDB Published Gene Signatures

Study: PMID:18231642
Link: http://genesigdb.org/genesigdb/signaturedetail.jsp?signatureId=18231642-TableW1
Set type: PubMedID
Association: gene-PubMedID associations by PubMedID of publication reporting gene signature
Measurement: association by data aggregation

Genes (108):
- EFS (embryonal Fyn-associated substrate)
- CCNB1 (cyclin B1)
- KIF23 (kinesin family member 23)
- PLXNB2 (plexin B2)
- KLK3 (kallikrein related peptidase 3)
- CXCR4 (C-X-C motif chemokine receptor 4)
- KIF20A (kinesin family member 20A)
- FEN1 (flap structure-specific endonuclease 1)
- KIF11 (kinesin family member 11)
- CDCA7L (cell division cycle associated 7 like)
- VPS37B (VPS37B subunit of ESCRT-I)
- TK1 (thymidine kinase 1)
- BRCA1 (BRCA1 DNA repair associated)
- PLK1 (polo like kinase 1)
- NEDD1 (NEDD1 gamma-tubulin ring complex targeting factor)
- RFC4 (replication factor C subunit 4)
- LHX1 (LIM homeobox 1)
- HK2 (hexokinase 2)
- CDC6 (cell division cycle 6)
- LMNB1 (lamin B1)
- TMPO (thymopoietin)
- LBR (lamin B receptor)
- SLC29A1 (solute carrier family 29 member 1 (Augustine blood group))
- CDK2AP1 (cyclin dependent kinase 2 associated protein 1)
- KIF2C (kinesin family member 2C)
- MYCN (MYCN proto-oncogene, bHLH transcription factor)
- CD63 (CD63 molecule)
- RRM2 (ribonucleotide reductase regulatory subunit M2)
- NUSAP1 (nucleolar and spindle associated protein 1)
- TP53 (tumor protein p53)
- CKS2 (CDC28 protein kinase regulatory subunit 2)
- TNNT1 (troponin T1, slow skeletal type)
- MCM2 (minichromosome maintenance complex component 2)
- ANLN (anillin, actin binding protein)
- POLD1 (DNA polymerase delta 1, catalytic subunit)
- TTK (TTK protein kinase)
- CDCA7 (cell division cycle associated 7)
- MCM3 (minichromosome maintenance complex component 3)
- RAB3D (RAB3D, member RAS oncogene family)
- FIGNL1 (fidgetin like 1)
- INSM1 (INSM transcriptional repressor 1)
- RND2 (Rho family GTPase 2)
- UHRF1 (ubiquitin like with PHD and ring finger domains 1)
- RAD51AP1 (RAD51 associated protein 1)
- SMARCA5 (SNF2 related chromatin remodeling ATPase 5)
- POLA1 (DNA polymerase alpha 1, catalytic subunit)
- CDCA8 (cell division cycle associated 8)
- H2AZ2 (H2A.Z variant histone 2)
- ECT2 (epithelial cell transforming 2)
- CCNA2 (cyclin A2)
- TEAD2 (TEA domain transcription factor 2)
- ANP32E (acidic nuclear phosphoprotein 32 family member E)
- DDAH2 (DDAH family member 2, ADMA-independent)
- SEMA7A (semaphorin 7A (JohnMiltonHagen blood group))
- PCNA (proliferating cell nuclear antigen)
- XRCC5 (X-ray repair cross complementing 5)
- E2F8 (E2F transcription factor 8)
- IGFBPL1 (insulin like growth factor binding protein like 1)
- GLI2 (GLI family zinc finger 2)
- KCNE5 (potassium voltage-gated channel subfamily E regulatory subunit 5)
- TYMS (thymidylate synthetase)
- TRIM59 (tripartite motif containing 59)
- DTL (denticleless E3 ubiquitin protein ligase adapter)
- BUB1 (BUB1 mitotic checkpoint serine/threonine kinase)
- KIF4A (kinesin family member 4A)
- FZD2 (frizzled class receptor 2)
- NEK2 (NIMA related kinase 2)
- PLK4 (polo like kinase 4)
- SOX18 (SRY-box transcription factor 18)
- MCM10 (minichromosome maintenance 10 replication initiation factor)
- AURKA (aurora kinase A)
- MCM4 (minichromosome maintenance complex component 4)
- MYL1 (myosin light chain 1)
- KLK1 (kallikrein 1)
- SFRP1 (secreted frizzled related protein 1)
- CCNF (cyclin F)
- TOP2A (DNA topoisomerase II alpha)
- CLIC1 (CLIC family member 1)
- MCM7 (minichromosome maintenance complex component 7)
- PLP2 (proteolipid protein 2)
- MAD2L1 (mitotic arrest deficient 2 like 1)
- CDC25C (cell division cycle 25C)
- EZH2 (enhancer of zeste 2 polycomb repressive complex 2 subunit)
- PAX6 (paired box 6)
- BIRC5 (baculoviral IAP repeat containing 5)
- MFAP4 (microfibril associated protein 4)
- NHLH1 (nescient helix-loop-helix 1)
- MKI67 (marker of proliferation Ki-67)
- CSNK2A1 (casein kinase 2 alpha 1)
- MYB (MYB proto-oncogene, transcription factor)
- CKS1B (CDC28 protein kinase regulatory subunit 1B)
- MCM5 (minichromosome maintenance complex component 5)
- PRC1 (protein regulator of cytokinesis 1)
- SSTR2 (somatostatin receptor 2)
- CCNB2 (cyclin B2)
- HMGB2 (high mobility group box 2)
- NFIB (nuclear factor I B)
- MAP3K1 (mitogen-activated protein kinase kinase kinase 1)
- RACGAP1 (Rac GTPase activating protein 1)
- KIF22 (kinesin family member 22)
- SPATA13 (spermatogenesis associated 13)
- NDE1 (nudE neurodevelopment protein 1)
- RAD51 (RAD51 recombinase)
- NT5DC2 (5'-nucleotidase domain containing 2)
- TMEM123 (transmembrane protein 123)
- USP1 (ubiquitin specific peptidase 1)
- CDC20 (cell division cycle 20)
- ASPM (assembly factor for spindle microtubules)
